# HCC38 (part 1 of 2)

Organism: Homo sapiens
Source: Harmonizome dataset Heiser et al., PNAS, 2011 Cell Line Gene Expression Profiles
Set type: cell line
Association: gene-cell line associations by differential expression of gene across cell lines
Measurement: gene expression by microarray

High expression (2277):
CRTAM, BCL2L13, SLC38A5, SEC14L4, KLHL4, HDAC4, OR3A1, OR3A2, OR3A3, WNT2B, RUFY2, RGN, HECW1, LRRC39, GLB1L, RASGRF2, HFM1, FBXL13, MMP20, OC90, GLIS3, CACNB2, RSPO3, KCNJ2, IL17RA,
ZNF560, DEUP1, TBX15, ENPP2, HMCN1, HAPLN1, LCTL, PABPC5, BARX1, THSD7A, CNTN5, COL24A1, TUBA8, KIF3B, PTCHD3, STK33, SCG2, CABYR, TIAM2, MPDZ, FAM27C, OSBPL1A, CYP11A1, IMPACT, CLTCL1,
SP6, HDHD2, MTG1, CDH19, USP51, DYNLT5, NIPSNAP3B, THBS3, CUL4B, NRSN2, ZNF169, SMAD2, PFN2, TUBGCP2, PIGK, DMGDH, IER3IP1, LRRC34, BNC2, GNG2, LRGUK, MCPH1, UROS, CSNK2A1, AK3,
MALT1, SS18, UBQLN1, PCDHB12, LRRC27, MGAT2, LAMA2, CDC7, MEST, CGRRF1, ZNF271P, FAM120A, ATG9A, HLTF, SOX30, TNKS, SH3GL3, CENPM, ZNF671, ZNF532, NECAP2, ZNF546, ATP6V1E1, PIK3C3, ECHS1,
SAMM50, ECM2, BCCIP, RBM43, RNF138, MPHOSPH9, PAX6, DNM1, PMM1, GMFB, ETFRF1, RNF20, CCDC144BP, FBN2, PPARGC1A, PDE7A, MED17, SOCS4, GPRASP3, FBXO42, EXTL2, TTLL5, PIAS2, ZNF658B, TLL2,
ATP5F1A, AFG3L2, ZNF135, SMAD9, ZNF510, PSMF1, CEP57, TOX2, ZNF511, CCDC144A, VCAN, PRG4, CEP63, RUNX2, CDC37L1, ZNF644, NEK9, ZNF207, GALNT1, CBLB, CDC27, IFT56, PPM1F, LMAN1, H2BC18,
ISCA1, CEP295, SRXN1, DNAJC16, RNASE12, SEC23A, BCL10, HDHD5, PSIP1, HDX, FBH1, CHRDL2, ZNF24, CNOT7, PAPLN, CRYZL1, PLEKHA2, PEX26, ZSCAN12, LIN9, MYLK2, DIS3L2, YME1L1, HIC2, GLT8D2,
ZNG1A, CHRFAM7A, CAPS2, SULT4A1, SIX5, TMEM106B, ANKRD45, AGPAT5, RASSF4, RASL10B, PTPDC1, ALX3, CDH2, SLC36A4, SMIM43, UPF2, CYB5R3, NPHP3, MTMR2, TTC23, KCTD10, FOXJ3, SLCO1C1, SLFN11, SLC38A6,
ATR, ZIK1, IDH3B, MAPRE2, POLR3F, PRPF18, ZNF484, MPI, CUL2, ZFP37, POFUT1, MRPL42, SNRPD2, ST6GALNAC5, PTAR1, PCDHGA1, NMT1, NPR2, LRIG2, EDC3, IFT52, SETMAR, HIF1A, RGSL1, SLC35B4,
GOSR2, GPATCH8, FASTKD5, STYX, SMARCD1, JAG1, RTL8B, BBS5, TAF3, RANBP6, CISD1, WWTR1, UHRF2, GFPT2, CFHR3, MAPK8, CHIC1, BRD10, ARMCX4, CLPTM1, CCAR1, MRPL50, ANAPC13, MPPE1, ACTA2,
ATP9B, ENOX2, ZNG1E, EIF2A, ZKSCAN3, VCAM1, DMWD, ZNF677, ZNF225, SCARF2, GPRASP1, ID1, ARL9, NEK1, ZNF189, KSR1, NSFL1C, TRIT1, GTSE1, ANGPTL2, USP16, ODAD4, ESF1, BTN2A2, FKRP,
RNF24, NRG4, CCNYL2, CABLES1, MED16, PPP2R2D, TPH1, SLC23A2, DIPK1A, PCDHB11, ADNP2, ANKAR, RIOK3, MDC1, RBM17, FKBP1A, ALPK2, ISCA2, GSTT2, RPL36AL, RFC1, AMPD2, RNF212, FAM76B, EFHC2,
CHST4, RGS4, BHMT2, DRD2, CXCL6, PDE3A, NIPSNAP3A, CYP24A1, AKAP7, TBC1D20, ZRANB1, ZNF471, PCDH18, PIP4P2, CDC14A, BTN2A1, SH3GLB1, ADAM12, FAM120AOS, FAT3, PIP4K2A, DHX36, SNW1, EID2B, ZNG1C,
ARL5B, RCL1, ITPA, TPX2, GNAL, CTTNBP2NL, FSD1L, RTL8C, TYW3, ZNF343, SMARCA1, AHSA2P, BCHE, PLCG1, SNAPC3, DUSP3, MYLK, CWC15, KLF10, MYCBPAP, KIN, GABARAPL1, BLMH, XKR5, CLIP3,
MTMR9, ZNF74, ARMC8, CDKN3, STXBP3, SEPHS1, DLST, ENAH, COL5A2, MED15, SNRPB2, PRP4K, MRE11, TOP3B, ZDHHC11, CA2, CYP1B1, WDR37, ZDHHC17, DEPDC1, TIGD7, TMED8, IARS1, UBL7, WDR47,
XPA, COL14A1, TFDP2, TUSC3, TPM4, RBBP8, ZNF202, MTF1, SURF4, TRO, PHTF1, MRPS5, CREBL2, IMPA1, ALG2, TUT7, HCN1, ACYP1, PRCP, LRP6, CSF1, ADPRH, WWC2, SV2A, SPAG16,
VCF1, DNTTIP1, MTMR8, NTS, NCBP1, RAB13, CAMK1, STRN4, USP40, NOL8, SYMPK, KPNA6, FKBP15, TSC1, CRYZ, JRKL, WDR19, RAP1B, DHX32, HSP90B1, SEC61B, SIRAL2, ZSCAN23, NLGN1, RNF7,
ZNF221, NAP1L3, XRN2, MTREX, RFTN2, PSMD11, OR10G9, BID, MTPN, DHX8, APOC1, ITSN1, MME, PDZD11, LRRIQ1, NLGN3, ELOA3BP, VN1R1, XKR3, SLFN12, HDAC1, SLC2A12, CDKN2AIP, SYS1, MC4R,
FAM27E3, ALDH1B1, ANKRD49, TRIP12, SBF1, DGCR6L, SNX6, JAK2, DIAPH2, BEX3, GLIPR1, COPZ2, CCDC90B, IFT81, ZNF177, PDE7B, PCDHB13, SARM1, MYL9, CHCHD3, ZNF22, RBL1, NPLOC4, LOXL3, B4GALT6,
FKBP3, NCOA5, DZIP1L, MGAT4C, CDKL5, ERCC1, ANKRD42, TIMM23, EXOC5, UBTF, SNAI1, TMEM101, BBS10, ARPC4, HCP5, SLC9A9, PUM3, CCDC6, UQCRC2, PHC1, DPYD, KIF26B, GPX7, ID3, RTTN,
TAS2R14, DNAJC13, GALNT2, ABCA1, SLC38A3, VTA1, MAP2K2, SF3B5, SDC2, OR2AP1, PANX1, PNMA6B, CFL2, ID4, WNT3, CRLF3, ROCK1, ATF6, PACRG, CD58, TRIM45, PPP5C, ZNF565, STAM, LRRC37B,
STX2, HACD4, SCRN2, TCEAL6, RNF25, BNIP3, DHX29, MLLT11, H2BC8, TIGD6, OLFM2, HM13, DNM1L, ZNF426, PPP2R3C, ZNF25, TASP1, TCF4, ZNF585B, COMMD2, CCDC102A, TMEM67, CTDP1, CRBN, ODF2L,
DNAI3, KTN1, PFKM, CNN2, DGCR6, MANBAL, DDHD1, SNRPB, NUDT5, COCH, EDIL3, XRCC6, OLFML3, DIRAS3, MKLN1, ATF7, SHROOM4, SERPING1, NBPF6, STAU2, LTV1, IGSF1, UBE2W, TNFAIP6, TFEC,
HHIP, NPTX2, POSTN, PTGFR, HORMAD1, GPR55, NTRK2, ZDHHC15, TMEM26, MICAL3, PCDHB5, SNRPD1, PABIR1, CS, ZSCAN20, ELN, SPTLC1, EPHA5, ITM2C, SRP9, MOV10, DSG2, OMD, RHOC, TAF4B,
MLH3, PSMD1, ZNF585A, ZNF780B, EMILIN2, HMG20A, ARL8B, EIF3I, TAGLN2, TMEM78, KIAA0586, RABL2B, PARVB, BAHCC1, NAP1L5, DCAKD, FBXO30, NAPG, INTU, POLR3H, ARHGAP42, ZNF284, PPIL2, LETMD1, PRTFDC1,
THOC1, TTF2, HOXC8, ZNF618, MKRN2, ZNF229, FLG, CSDE1, PHF6, IL11, CDC42EP4, SNIP1, GABPA, ACTR10, TYRP1, RFX3, RAB3GAP2, EPYC, ZNF302, OR7E125P, FHOD3, AP2B1, CAPSL, CDC123, ARMCX2,
RTL6, OR4F5, COL18A1, CPZ, ST7L, SEPTIN4, EFCAB6, USP15, CEP290, FCF1, POLDIP3, ZNF154, ZNF594, INVS, KLHL15, TPI1, AOAH, CA3, COL3A1, DHX35, HTR2A, ZNF454, GALNT13, CHORDC1, ALX4,
BTG3, PRPF38B, RYK, ZNF326, ZBTB17, RBM12B, TM2D2, DDX52, PNMA6A, RSPO4, LSM12, GEM, RABL2A, NBPF22P, PRR3, CAPZA1, STK36, NRAS, NUAK2, NKIRAS2, TIGD1, NRK, LIMD2, TSPAN9, GSTM4,
MRGPRG, TOMM40, PSMC3, PMFBP1, MYL6B, C1S, NPHP1, TPTE2, EFTUD2, TBC1D22A, ST3GAL2, LPIN3, SEC11C, CD99L2, FKBP10, IPMK, POGLUT2, PIK3C2A, CAND2, MXRA7, COPS7B, CEP192, MBIP, UBOX5, ZNF699,
GOLIM4, RTL8A, FAM106A, UBE2L3, TRAF1, CALCRL, HSP90B2P, XRN1, ESCO1, GAS1, COL6A1, SPRY3, PABIR3, ENC1, METTL9, DMXL2, VTI1B, SCFD1, GTF2H3, ADAMTS16, MYL6, VGLL4, STK4, CXCL1, DACT1,
ZNF260, ARHGAP21, CEP170, PCDHB3, ELP2, PANK2, KCNE4, FAM53C, TTC7B, PTMS, CRISPLD2, BTD, TRIM9, NBPF4, FGFR1, NUP160, MCM8, TMUB2, PKIG, ZBTB20, WNT5A, EVI5, POMT2, MCTS1, SMOX,
SNX21, ASXL1, URB1, COL6A2, MAPRE1, ADAMTS3, FBXO43, FCGRT, COL1A1, PLCB1, CHN1, PCNX1, NAPB, NEK3, ADAM33, SPRN, TPTE, NSF, TUBG2, NUP205, CCDC43, OR1I1, ENPP6, CH25H, TRMT11,
COL4A5, ST6GALNAC3, BEX4, PRKCA, PLPP6, UBE2A, RNF146, ZNF568, B9D2, PHF1, PSME4, RBBP9, TXNL4A, APOBEC3F, RAF1, NUP50, OR2M3, WAC, TRPC1, OR1J4, ZNF396, GPRASP2, IFT88, TRMU, PPP6C,
PLEKHG2, DMAP1, ZNF566, KRT10-AS1, RAB12, ENTPD6, NPFF, ZNF410, ITGAV, GGNBP2, UCHL1, FLNA, TXNDC2, VPS16, GJA1, SEPTIN5, GDF5, ERCC2, DDR2, SRPRB, MTO1, ZCCHC4, ARSB, VAPA, ADORA2A,
SLC30A7, EVI2A, UPF3B, PSMC6, OR5H2, COXFA4, ZNF337, SPIRE1, PTPRA, UBR5, MRC2, CCDC8, MORF4, JPT1, MTRF1, ATAD1, RBM15, TUBB2A, BEX1, SMCHD1, ZWINT, ANGPT1, THBS2, CHI3L2, PDE1A,
MARK4, SETD5, UPRT, BCLAF1, TRIM33, ELOA3P, ZNF222, TSLIG1, NXF2, SHB, DPY19L2, ITGB3, CCN1, DZIP1, SUSD5, OLFML2B, SVBP, PGAM2, DBF4B, NDUFA10, TAF15, ZNF275, CPS1, SNAPC1, FANCC,
CCDC14, SLC39A3, PLEKHM2, SLC71A2, BEX2, MAMDC2, MAP3K2, BMS1, TAF2, ZNF423, AKAP12, GNAI3, ELOC, LRRC28, DYNC1LI2, LAYN, IKZF4, OR2B6, SMARCAL1, DYNC2H1, NAB1, H2AC13, STXBP4, ANKRD20A4P, EVI5L,
TNFRSF10C, IGLV3-16, LAMA1, HRH1, CRISPLD1, CCL3L1, CHMP6, DDIT4L, FBXO34, RNPC3, DCTD, FLRT1, PRAME, RBM42, SFRP2, COL4A1, PPFIBP1, LETM2, LCE3A, CNOT4, HOXB13, TUBB6, CHM, EXOC4, CENPP,
PEA15, RAB9B, SNTB2, COL5A3, ATAD5, CBX1, ZNF788P, ANKRD26, OPRK1, LIN52, OSGIN2, ARHGEF9, PICALM, ACTN4, NR0B1, HPS3, DNAL1, MTF2, GAP43, GPSM1, R3HDM1, RHOQ, ZNF665, CCNT1, TFAM,
ZNF70, TNFRSF9, DDX47, KCNT2, FHL3, TMED5, CDK5RAP1, ATG7, NUP133, MIB1, ICAM2, ALG14, PGAM4, CIBAR1, NDUFA6, MAFB, WDR3, SEC61A1, DBR1, SDAD1, RRP15, ARL4A, TXLNA, BOLA3, ARMCX5,
GYG1, MAPKAP1, DPY19L2P2, THNSL1, TAS2R13, DUSP12, UTP20, PAK3, FKBP1C, TLK2, ABL1, ARHGAP18, TMEFF1, PRPS1, UROD, SUZ12, STAT5B, KIAA1328, TRMT6, MAP4K5, BTBD8, SALL4, RIBC2, PRR4, PIH1D2,
VANGL2, GPR135, VANGL1, COL4A2, ZNF419, IGFBPL1, RBMS3, CYB561D1, ERFE, ATRX, INSL5, ELP1, ARMCX6, TRDMT1, SNX16, CCL2, CEMIP2, EIF5A2, PLAGL2, TCEAL3, GPR156, RPS23, ATXN10, ANGEL1, DIPK1B,
ZNF236, SETBP1, SON, QSOX2, GLI3, S100A3, PLOD2, ZNF667, ARL16, CCDC88A, SHPRH, PKNOX2, ZNF283, SLC16A9, DDTL, GTPBP4, PIGN, DRD5P1, TCF12, PRNP, RBM44, FUCA2, FBXO33, USP44, XRCC4,
ZNF577, ENDOD1, ZNF773, UBE2D1, ZNF20, FARS2, TBCB, CCT8, ZNF155, GJB2, AHCYL1, RSU1, TBC1D13, MRPL10, CLCN4, TMEM37, YES1, AGPAT4, PRKCI, ACTG1, NBN, FBXO39, SENP1, ABO, CALHM6,
XPOT, ATRN, SLC35D2, GBP1, COL21A1, NRP2, CLCC1, COL1A2, FKBP11, LYRM4, SERINC3, SMC5, SAR1A, TACC1, ABI2, SEC13, THOC2, UBB, ZNF404, COL5A1, NOX4, CCDC89, GNL3L, TSNAX, VCF2,
AFMID, DPYSL4, WDR33, NCAPH2, RELCH, MLF1, PRPF39, CPEB1, AMELX, SEC11A, MNAT1, SUCLA2, TRPC4AP, AGL, CLASP2, FARSB, TBPL1, NME7, IQCB1, SEPTIN6, IFNGR2, MAPK1, RNF135, EHHADH, RLF,
FRRS1, PTPRK, IRAK3, AK1, CLK3, TMED10, LRCH2, ME3, ZNF300, VCL, LAS1L, RAB2B, WNT11, CDR1, LANCL1, TMEM39A, SYT11, TRIM61, TPM2, MAOB, FLNC, PCDH17, TAF9B, GJB6, CTBP2,
FKBP7, GSTM2, TBX1, ANK2, VPS13A, PARP1, PSMA5, NDN, IGHV1-69, COX11, CHRNA7, HIGD1B, KRTAP21-1, ATXN7L2, SH3BGRL, EXOSC3, SEC61A2, PARG, WDR77, MPP2, CYP39A1, OR10H2, RBM26, PLS3, CNN1,
PTPN2, SEMA4F, PSMA3, ACTRT1, PRRX1, CFHR4, VASP, C1GALT1C1, TAF1, TM9SF4, CPNE1, TMEM47, CCDC18, PDE4A, STRN3, OR5B17, STAT5A, ZNF782, ACTR3, ATG2B, BICC1, TM4SF18, PCDHA1, ZNF362, RALBP1,
LRP1, UBE2C, ZNF397, ZNG1B, DPY19L2P1, LTBP2, OPTN, RBM39, MED27, LIF, GAS2L3, KCTD14, SPANXN5, IPPK, PXK, PHETA2, KLRD1, PIK3CD, YLPM1, SSH2, ZNF23, GINS1, SUPT6H, ZFY, KATNAL1,
DOCK10, EXOSC9, RBBP6, STAT4, TUBB2B, DKK3, DDX20, WDHD1, ZNF780A, FANCM, MMP7, ATP6V0A1, ICA1L, ABI3BP, SAMD8, ANK1, CD226, PRMT1, NPR3, SLC71A3P, SCN1B, TOR1A, ZEB1, STK35, ZNF583,
CDH17, PEX12, SOCS3, MAPK12, SRGN, SPARC, AHSA1, RFFL, TXNRD2, SLC25A14, APOOL, ZNF529, PHC3, ZNF69, CCDC82, YBX1, ZNF558, KIF4B, MFAP2, ZNF569, PDSS1, RABGGTB, CIMAP1C, AXL, FXN,
SNX4, RNF13, HS2ST1, DNAJC7, PRR16, CDC14B, SMARCB1, SSR2, VPS25, ZBTB43, ZNF608, ROPN1L, EXOC8, WASHC3, MSRB2, ECHDC3, PLCB4, BCAS2, PTPRM, IL31RA, TRIM2, IFT70A, DBN1, CAVIN1, ATP5F1C,
NUCB1, RASA3, PLA2G7, CTHRC1, NDUFV2, CALD1, KCNA10, CKAP2, ZNF527, SMC2, ZNF383, LONRF1, IFI35, ATP5PF, HBS1L, TIMP2, TAF1A, AKT2, GPR162, ZNF548, SPAG9, WSB1, DBT, CNP, PARD6G,
ATP5PB, OR8B2, DEDD, ZNF354C, KRABD2, ZNF559, NSD3, CAP1, SLC26A10P, CRYBA2, ANAPC11, TIMM50, HSD17B11, LRP12, EDEM1, HDAC8, ARMCX3, ZSWIM1, AK5, TBXA2R, RRAGB, ZFAND1, SCAMP2, STX17, ZDHHC1,
EAPP, RMI1, UNK, RGPD2, COPS8, ALDH3B1, RAMP2, MRPS7, VSIG8, PCDH7, TATDN2, JCAD, GOLM2, ZFHX4, TSPYL5, ROR2, IFT122, SEMA3A, CHST6, MACF1, RPP38, PBX3, SLC25A12, CSNK1G2, RAB18,
PTPN11, HSPA5, RBM24, CKS2, ADGRG6, CDH26, EML1, FUNDC2, VAMP4, GIT2, TLE4, PDCD10, PTBP2, CDV3, TRAF7, TPM1, DOK1, PRRX2, IGFBP4, ODAD2, DEFB112, CCNB3, KCNMB3, DIP2C, JAZF1,
COX6B1, BBS4, ESS2, HTR1B, RBMX, P3H1, ABCB7, HEBP1, CAMSAP1, DDHD2, STRAP, ALS2, ARL10, BIN1, SSR1, NAP1L1, POLR2E, PGBD1, MIF, TAS2R8, DPH3, ZNF492, LOX, RAB31, EIF4E2,
CFI, TRMT5, PDRG1, ZCCHC9, CISD2, SF3A3, CYB5B, METAP2, ANP32B, PAPOLG, TBKBP1, RGPD1, SLC66A2, ZNF234, TWSG1, H2AC6, PTPN22, STAT3, HEY1, PFDN5, COL6A3, RUNX3, GRAMD1A, FAT2, AP4B1,
AARSD1, ITGBL1, CFH, JAM3, PCDHGA2, RNF182, CSN2, RWDD2B, RPGRIP1L, ADAMTS6, CPVL, TARBP2, B4GALNT1, DDX50, TMEM98, NDC80, FAHD1, RRBP1, DEFB125, LSM1, CRYBG1, PITRM1, MDK, APP, CNN3,
CPN1, RAPGEF2, CHST2, TGFB3, SECISBP2, THSD1, ERCC4, ZNF521, SETX, DNAJC18, KATNAL2, VPS4A, TRPC6, ORMDL1, TOR1B, SLC19A3, HSPA14, TGFB1I1, CAV3, ZNF496, DNAAF4, ZSCAN2, ATXN7L3, IFT38, OR5D14,
CENPB, GNAT2, PMAIP1, COX5A, NFYC, ARSI, COMMD1, EED, NTNG2, ATP5PO, SUGT1, CFD, GULP1, TNRC6A, BSDC1, PHF14, ZNF181, SCN8A, TP53I13, OSGEPL1, TLX3, NLRC5, CHRM3, ZNF267, REXO4,
KIF7, ANAPC10, SLC6A10P, PRKAB2, RWDD3, TNC, ARMC1, RNF169, RSBN1, CERK, TMEM126A, TEX12, ATG10, SLC71A1, ZNF121, FMNL1, ZNF557, MAP3K12, EFEMP1, MIXL1, GPR161, BAGE2, TMEM38B, OPA3, PRTG,
OXCT2, ZNF227, TERF2IP, PRPF40A, TAOK1, DNTTIP2, PPP2R5C, ZNF772, MCTP1, TFCP2, UBL5, EARS2, LY96, COQ5, PARVA, KLHL5, ZNF439, GDAP2, LRRC40, MS4A6E, ITGB1, NEGR1, EVI2B, FOXC1, NSUN6,
SLC39A12, TUBA1A, DGCR8, MAFG, POLR3GL, SPIN1, PHF21A, ZC3HC1, CXCL12, NMT2, GRK5, APOA2, ADAM11, EIF2B2, TAF5L, GRIK4, L3MBTL3, FSTL1, ZC3HAV1L, NFASC, SRP54, PDGFRB, POPDC1, ZNF573, BRF2,
NASP, PDIA4, PSRC1, PHC2, MSRB3, ZNF382, ZNF749, RDM1, PSMD3, MCAT, FN1, CCDC17, PFDN2, DENND2A, MRPL36, NGRN, RBM25, ZSWIM6, AK2, TSC22D2, EBF1, TTC14, AP4S1, UBAC2, MEF2A,
THUMPD3, SIX2, FRG1, CCDC28A, PSMB9, TRIM16L, MAP1LC3A, ST8SIA1, RIOK1, IFNA14, TMEM64, PPME1, TMEM14B, PNO1, PIN4, GOSR1, ZNF256, CTSC, VIM, RBMS1, PEX19, ZNF487, RANBP1, DNAH7, DYRK4,
IGLC2, OR6C2, PDZD4, CHD6, INTS6L, ZNF441, RECK, NME2P1, TCTN2, TGDS, GSTM5, CXCL13, CIAPIN1, PRICKLE2, ANKIB1, ZNF514, ZNF875, TTF1, ARFGAP3, ZIC4, PCOLCE2, CCDC50, DPRX, LHX2, BAG4,
PIK3R4, CIZ1, EMILIN3, HLA-J, TGFB1, AP2A1, SRY, PDCL, PARP11, PSENEN, TTYH2, PAPPA, PLK3, FRMD6, MARCHF8, ZNF582, FUBP3, RACGAP1, EXOC2, KRR1, AIFM2, ZNF534, SNX5, ZNF391, MGA,
AKAP5, ATF2, FER, MAP3K14, MCM10, PNMA2, BDH2, IFT80, PCDHGB3, ZNF335, RFNG, TNS3, ZNF519, TCN2, SOCS6, GTF3C5, PI15, SNTA1, ADAMTS5, IDH3A, PID1, MDGA2, TBCD, UNC119B, BRD9,
NID1, HLA-F, AHCTF1, BRPF1, HOXB9, NDUFA8, TIMM8B, TF, WDR5B, EFEMP2, PSME3, ZC3HAV1, CENPE, BFAR, ZRANB3, KLHL3, FLACC1, CEP78, PTX3, ZNF266, ZNF418, UFD1, TCEAL8, RAB3GAP1, ITGA11,
JAGN1, OR4C46, IGF2BP3, OR4A13P, CLLU1-AS1, AP2S1, OR4N5, WASHC2A, GPR19, ALDH1L2, CABP5, SNRPF, ZMYM5, ARMCX1, YIF1B, XRCC5, ASAH2, ADAMTS2, CDK9, ANKS6, SLC16A1, ARID4A, RHBDD1, ZNF516, MDH1B,
THEM4, ZNF75A, CACNA1C, UQCRFS1, UQCRB, CCNK, BLTP1, UTP6, OGT, FAM53B, EVC2, GREM1, SARS1, NF1, TAF1L, LIN37, PSMC1, HPDL, CUL3, CHN2, CKAP5, SMAD7, NANOGP8, DPY19L1, BBS7,
RCBTB2, VIRMA, SASS6, PRDX1, KIRREL1, CKAP4, NUMBL, CEP70, GNL2, ASB1, NIBAN2, RUVBL1, CASP9, ZNF146, ADAT2, HTR2C, CACNA2D1, FZD2, CAGE1, NCK1, COX7B, PGAM1, OR10G6, LPA, CYYR1,
FOXL2, GRIA3, MKRN1, ZMYM2, OR5L2, HIPK1, ATP5PD, LDHA, OCRL, HACL1, UTP11, PCDHB14, PLPP1, LMAN2L, UBE2F, CYCSP52, MTDH, TCEAL9, GEMIN7, RNF113A, PEX3, PPP1R12A, USP14, CORO6, RPL32,
TMEM14C, BTN3A3, VHL, CSTF2T, DEFB124, SLC16A4, GNG10, NFU1, SOX12, TLR6, TCEA2, ZNF669, BTN3A2, WASHC4, H1-1, TSEN2, TRIAP1, DAAM2, TGFB2, MAP1B, ZNF691, FBXO28, CDH12, SPANXN1, CORO1C,
CSPP1, KPNB1, ZNF226, BTN3A1, RAB42, ZSCAN18, RPS12, ARL4C, DEFB131A, KRTAP19-4, COPB2, SIGLEC14, RPS28, RIPK2, MRRF, TRAPPC6B, ZNF432, RPL7, TCF24, CPSF6, ERGIC3, BSX, FASTKD3, ZNF550, MINPP1,
USP6, PRSS23, ZFP90, AFG2A, ZNF648, SQSTM1, ANTXR1, GTF3C3, FNDC3A, PSMD10, GPR21, FUT4, RPE, ZSWIM2, NUP85, SRP19, RGPD5, FMNL2, PLAC8L1, STOX2, TGIF2, DNAJB11, HERPUD1, NEIL2, NDUFS5,
PGBD4, PHF7, CCDC80, KATNB1, CEP68, MAGEH1, CLIP2, TRPC3, POPDC3, BAZ2B, BECN1, OPA1, KRTAP23-1, HEG1, PHF21B, TXNRD3, ZFAND5, SLC29A4, IARS2, SPEG, FBXL2, RBM18, CDS2, TNFRSF10D, MUM1,
PML, ARF1, ASTE1, VN1R2, RGPD4, ELAVL1, RGPD8, PTGFRN, SPIN3, LSM14A, MASTL, UFC1, KCNIP3, BPNT1, OR1D4, GDAP1, BCKDHA, EHD2, EIF2B3, NUTF2, OR4C15, SDHC, ANKRD36, ZSWIM3, ZNF790,
MRGPRX3, SDHD, COQ10A, MELTF, ITGA5, ZC3H12A, DECR1, ZNF791, ZNF224, ZNF627, CNDP2, FAM114A1, VPS33B, RFPL3S, SEMA3D, ZNF599, DNAJB5, CLXN, MRPL40, USP32, LYPLAL1, WDR31, OR51F1, ACTR2, FAS,
EIF2S2, RNF32, DEFB114, AMOT, PRR9, EIF4A2, CCDC137, ATM, ZBTB26, RAB34, SCYL2, MRAS, QRSL1, IRS1, CCDC59, IFI44, FTO, RNF175, PRMT6, CCDC138, GDI2, CAPRIN2, TATDN1, PHF19, MIER1,
ZNF507, ZCCHC3, DLEU2L, PITPNM1, PLN, ATP11B, CLCF1, MBNL1, CDK4, GUCY1B2, COL9A3, STEAP1, TEKT2, CIAO2B, ZNF570, ZKSCAN2, POLR2G, ACBD5, SMARCA5, TCEAL2, WDR73, SNX12, ABCE1, MRO, QKI,
ZNF239, UNC119, NME1, SIRT4, RPL39L, HDLBP, EEF1A1, USP10, KIAA1614, IFT70B, SLC18A1, MOXD1, PIGW, NUP188, METTL1, RAB30, CTDSPL2, TYMS, LARP4, NANOS3, DHX40, NUP62CL, PRORP, JOSD2, NEIL3,
PRKACA, MED1, ZNF554, TTL, TMEM147, PALLD, NDUFS1, NOMO3, CATSPER2P1, TRHR, CPSF2, TP53BP2, EIF4B, RALY, CIT, RTN4IP1, GTF2F1, OTUD6B, TDG, HSD11B1L, ZNF639, NOMO2, AEBP2, RNASE11, OSBPL11,
ST6GALNAC6, ATP5MC2, TRNT1, ZNF610, NUDT17, POLE3, CSNK2A2, MIER2, USP6NL, BRD7, MNS1, MYNN, GKAP1, MARCKS, PALS1, ZNF709, GSTM1, MMACHC, NDUFA1, BRWD3, PELI2, RIT1, ZNF257, ACBD3, TOPBP1
